# Ependymoblastoma

Organism: Homo sapiens
Source: DisGeNET, curated associations
Class: Neoplastic Process

Associated genes (8):
- EWSR1 (EWS RNA binding protein 1): score 0.30; CTD; 1 papers
- HES1 (hes family bHLH transcription factor 1): score 0.30; CTD; 1 papers
- NOTCH2 (notch receptor 2): score 0.30; CTD; 1 papers
- PMS2 (PMS1 homolog 2, mismatch repair system component): score 0.30; CTD; 1 papers
- PON1 (paraoxonase 1): score 0.30; CTD; 1 papers
- PTCH1 (patched 1): score 0.30; CTD; 1 papers
- SMO (smoothened, frizzled class receptor): score 0.30; CTD; 1 papers
- HEY1 (hes related family bHLH transcription factor with YRPW motif 1): score 0.30; CTD; 1 papers

UMLS: C0700367
